PFN1 (Homo sapiens): relations recorded in MSigDB transcription factor motif sets

PFN1 has its expression controlled by ESRRA; HNF4A; JUN; LEF1; MAX; MAZ; MYC; MYCN; NFE2; NR2F2; PAX5; PITX2; PPARA [PMID 19710929]; REL; RELA; SP1; SRF.